Gene set: acetylgalactosaminyltransferase activity (GO:0008376)
Species: Drosophila melanogaster
Database: FlyEnrichr library GO Molecular Function 2018
Set type: genes annotated to a Gene Ontology molecular function

Genes (19):
- alpha4GT1 (alpha1,4-galactosyltransferase 1)
- alpha4GT2 (alpha1,4-galactosyltransferase 2)
- beta4GalNAcTA (beta1,4-N-acetylgalactosaminyltransferase A)
- beta4GalNAcTB (beta1,4-N-acetylgalactosaminyltransferase B)
- brn (brainiac)
- CG10000 (uncharacterized protein)
- CG11357 (uncharacterized protein)
- CG30036 (uncharacterized protein)
- CG30037 (uncharacterized protein)
- CG3038 (uncharacterized protein)
- CG31776 (uncharacterized protein)
- CG7304 (uncharacterized protein)
- CG7579 (uncharacterized protein)
- CG8668 (uncharacterized protein)
- CG8673 (uncharacterized protein)
- Csgalnact (Chondroitin sulfate N-acetylgalactosaminyltransferase)
- GalT1 (beta1,3-galactosyltransferase 1)
- Pgant35A (Polypeptide N-acetylgalactosaminyltransferase 35A)
- Pgant9 (Polypeptide N-Acetylgalactosaminyltransferase 9)
